Organism: Mus musculus
Source: miEAA, GO Annotations indirect mature

microRNAs (3):
- mmu-miR-137-3p
- mmu-miR-21a-5p
- mmu-miR-590-5p

microRNA set: ribonuclease MRP activity (GO:0000171)
